Organism: Homo sapiens
Source: Harmonizome
Chemical-gene interactions curated from literature

CYP2E1, GSTT1 (Methyl Chloride)
ALB (Sulfenic Acids)
ESR1 (3-(2,2-dichlorovinyl)-2,2-dimethylcyclopropane carboxylic acid; An organochlorine compound that has formula C8H10Cl2O2. (Chemical Entities of Biological Interest Ontology, CHEBI_39308))
ADRB1, MMP2, MMP9, NPPB, RELA (Angiotensin Receptor Antagonists; A hormone antagonist that blocks angiotensin receptors. (Chemical Entities of Biological Interest Ontology, CHEBI_61016))
CCL2, FABP3 (Mineralocorticoid Receptor Antagonists)
TIMP1, TNNI3 (Interleukin 1 Receptor Antagonist Protein)
ESR1, ESR2, HDAC4 (Selective Estrogen Receptor Modulators)
AGT, HAVCR1, HPSE (Angiotensin II Type 1 Receptor Blockers)
GPR35, GSTP1 (Pyrantel Pamoate; An organic molecular entity that has formula C23H16O6.C11H14N2S. (Chemical Entities of Biological Interest Ontology, CHEBI_8655))
ABCB1, CYP2B6, CYP2C19, CYP2C9, CYP2D6, CYP3A4 (mepirodipine)
CYP1A2, CYP2C19, CYP2C8, CYP2C9, CYP2E1, CYP3A4 (4,4'-cyclohexylidenebisphenol)
CASP3, PTGER2, PTGER4, PTGS1, PTGS2 (sodium bisulfite)
CYP3A4, KCNH2, NR1I2, ORM2, SLC22A1, SLC22A2 (Disopyramide; A monocarboxylic acid amide that is butanamide substituted by a diisopropylamino group at position 4, a phenyl group at position 2 and a pyridin-2-yl group at position 2. It is used as a anti-arrhythmia drug. (Chemical Entities of Biological Interest Ontology, CHEBI_4657))
CYP1A2, CYP2A6, CYP2B6, CYP2C8, CYP3A4 (1-hydroxy-2,3,5-trimethoxyxanthone)
ALK, CASP3, EIF4EBP1, MTOR, MYCN (9-(6-aminopyridin-3-yl)-1-(3-(trifluoromethyl)phenyl)benzo(h)(1,6)naphthyridin-2(1H)-one)
FOLR1, FOLR2, GART, SLC19A1, SLC46A1 (N-((5-((2-amino-4-oxo-4,7-dihydro-3H-pyrrolo(2,3-d)pyrimidin-6-yl)propyl)thiophen-2-yl)carbonyl)glutamic acid)
ABCB1, CHRNA4, CHRNB2, CYP3A4, GRIN2A, UGT1A6 (Food Coloring Agents)
UGT1A1, UGT1A10, UGT1A7, UGT1A8, UGT1A9, UGT2B15 (1,2,5,8-tetrahydroxy anthraquinone)
CYP1A1, CYP1A2, CYP1B1, CYP2A13, CYP2A6 (N-methyl-N-2-(methylsulfinyl)ethylpropionic acid amide)
BID, CASP3, CASP6, CASP8, CASP9, CRHR2 (tcdA protein, Clostridium difficile)
CYP1A2, EIF4E, EIF4EBP1, KCNH2, MTOR, SLC22A2 (Perhexiline)
BGLAP, CYP27A1, KCNH3, KCNJ15, KCNMA1, TRPC6 (Cesium)
CYP1A1, CYP1A2, CYP1B1, CYP2C9, CYP2D6, CYP3A4 (5-methoxyindole)
ACHE, NGF, PPARGC1A, SLC25A20, SNCA, TNNI3 (Acetylcarnitine)
PPARA, SLC22A11, SLC22A12, SLC22A6, SLC22A8 (perfluoro-n-heptanoic acid)
ABCB1, ABCC2, ABCC5, ABCG2, AR, CYP3A4 (Anticonvulsants; A drug used to prevent seizures or reduce their severity. (Chemical Entities of Biological Interest Ontology, CHEBI_35623))
CYP1A1, CYP1A2, CYP1B1, CYP2C9, CYP3A4, NR1I2 (acacetin)
CFTR, KCNE3, KCNN4, KCNQ1, NQO1 (7,8-benzoquinoline)
ABCB11, ABCC2, ABCC3, PPARA, SLC10A2, SMAD3 (tauromuricholic acid)
AKT1, NFKBIA, RELA, TNF, VCAM1, VEGFA (5,7-dihydroxy-3-(3-hydroxy-4-methoxybenzyl)-6-methoxychroman-4-one)

Collection: CTD Gene-Chemical Interactions
